Curated Gene Ontology annotations of one organism
Evidence codes: ISS sequence or structural similarity

mitochondrial inner membrane (cellular component, GO:0005743)
- MT-CYB (Cytochrome b): located in, ISS

Organism: Pomatostomus ruficeps
